Organism: Homo sapiens
Source: MSigDB 2026.2.Hs, GO biological process

Members (44):
NF2 AREG CHRM1 SOX11 GFAP MIR146A IL6 CLU TREM2 SLC7A5 E2F1 IL1B MIR125B1 SOX10 LYN NEGR1 MYB TNF IL33 HES1 CREB1 SOX4 ASCL2 CERS2 DICER1
PPP1CC EEF2 PRKCH PENK TSPO CSF1R PRKCI NOTCH1 RNF10 IL34 MIR222 MIR221 PLAG1 ABCC8 CX3CL1 IDH2 SKI LTA CSF1

Gene set: GOBP_GLIAL_CELL_PROLIFERATION
glial cell proliferation
Exact source: GO:0014009
